# Z disc

Organism: Danio rerio
Source: Gene Ontology annotations
Aspect: cellular component
Evidence codes: IBA biological aspect of ancestor; IDA direct assay; IEA electronic annotation; ISS sequence or structural similarity; NAS non-traceable author statement

Platelike region of a muscle sarcomere to which the plus ends of actin filaments are attached.

Genes annotated directly (17):
- bag3 (BAG cochaperone 3): located in, IDA PMID:25866181
- casq1a (calsequestrin 1a): is active in, IBA | located in, IDA PMID:26585961
- casq1b (calsequestrin 1b): is active in, IBA | located in, IDA PMID:26585961
- cbfb (core-binding factor subunit beta): located in, IDA PMID:20605922
- desma (desmin a): is active in, IBA | located in, IDA PMID:25866181; IEA
- fhl1a (four and a half LIM domains 1a): located in, IDA PMID:29735270
- kbtbd13a (kelch repeat and BTB domain containing 13a): located in, IDA PMID:31671076
- lims1 (LIM zinc finger domain containing 1): located in, IDA PMID:21670146
- myoz1b (myozenin 1b): is active in, IBA | located in, IEA
- nexn (nexilin (F actin binding protein)): located in, IDA PMID:19881492
- nrap (nebulin-related anchoring protein): is active in, IBA | located in, IEA
- obscna (obscurin, cytoskeletal calmodulin and titin-interacting RhoGEF a): located in, IDA PMID:16779859
- pdlim3b (PDZ and LIM domain 3b): is active in, IBA | located in, IEA
- ppp1r12a (protein phosphatase 1, regulatory subunit 12A): is active in, IBA | located in, ISS
- spega (striated muscle enriched protein kinase a): located in, NAS PMID:15185077
- tcap (titin-cap (telethonin)): is active in, IBA | located in, IDA PMID:19679566
- unc45b (unc-45 myosin chaperone B): located in, IDA PMID:18347070; IDA PMID:20440001; IEA

Genes annotated directly: is active in, IBA (7):
pdlim7 synpo2lb synpo2b ryr1b synpo2a wu:fc13h05 pdlim2

Genes annotated directly: located in, IEA (14):
dst kcnn1a kcnn1b kcnn2 kcnn3 ldb3a ldb3b myot myoz2b myoz3a neb palld smn1 ttn.1

Identifier: GO:0030018
Synonyms: Z band; Z disk; Z line
Parent terms: is a cellular anatomical structure; part of I band
